GO term: S-adenosyl-L-methionine transport
Species: Xenopus laevis
Database: Gene Ontology annotations
Description: The directed movement of S-adenosylmethionine, S-(5'-adenosyl)-L-methionine, an important intermediate in one-carbon metabolism, into, out of or within a cell, or between cells, by means of some agent such as a transporter or pore.
Identifier: GO:0015805
Synonyms: S-adenosyl methionine transport; S-adenosylmethionine transport; SAM transport
Parent terms: is a sulfur compound transport
Child terms with annotated genes: S-adenosyl-L-methionine transmembrane transport (1)
Aspect: biological process
Evidence codes: ISS sequence or structural similarity

Genes annotated directly (1):
- slc25a26.L (solute carrier family 25 (S-adenosylmethionine carrier), member 26 L homeolog): acts upstream of or within, ISS
